Organism: Homo sapiens
Source: Enrichr library Rummagene signatures
Set type: gene sets mined from supplementary tables of open-access papers
Resource: https://rummagene.com/

Labelled up (164):
PPP1R1B, UNC93B1, SWAP70, MTMR11, TICAM1, ECE1, THBS1, FBXW7, PDZK1IP1, CEACAM4, GPT, HSPB2, MUC1, GFI1B, SERPING1, NPB, LCE1E, CEACAM3, UGT1A6, RUFY4, TLR1, CALHM3, CALML5, PRR15L, SLC29A3,
MAT1A, RIN1, HSD3B7, MAPK13, IL21R, NGFR, RUNX3, SHROOM3, TM4SF1, BICDL2, EML4, PTPRH, RBM47, CSF3, FGFBP1, PAQR4, NME2, EME2, ACTN2, UPP1, NOXO1, PDGFD, MMP11, MEOX1, ENDOU,
LMTK2, CARMIL3, ZNF296, ALDOC, CD68, TNFRSF9, SH2B3, LY6E, RGS16, SLC6A12, MROH6, ZNF267, PIM3, KLHL30, ULBP1, LDB3, TRAF3, RNF207, IGF2BP3, CCL5, ULBP2, GPR87, ARHGEF2, RELT, MUC6,
MGAT3, ZNF804A, EHF, SBNO2, CXCL10, SINHCAF, TMEM132B, PCOLCE, STAP2, GPRIN1, NR4A1, RHPN2, PPM1E, CHI3L1, PRDM1, SLC1A5, TMEM132A, ERBB2, NME2P1, DHCR24, KRT80, NME1-NME2, RP1L1, FOXI1, ANK1,
PMAIP1, KSR1, ZC3H12D, COL1A1, FSTL3, PTK6, FCRLA, FOSL1, HAPLN3, PROX1, ADAM15, SLAMF7, SULT2B1, SH2D4B, SCNN1A, LCE1C, DDHD1, ETV4, GDPD1, DQX1, LCE1B, CCND1, MFSD2A, CCDC89, ZBTB32,
IL1RN, BCL9L, DERL1, TRAF7, LRRK1, S100A2, GJB5, CCND2, TMEM40, EPS8L2, TYMP, RHPN2P1, ELF3, PDGFRA, B3GNT5, SRPX2, NRXN2, PLA2G4C, FGF1, CXCR5, ULBP3, SLC25A22, ITGAX, ABCA9, SLC35D4,
ENTREP3, REM1, SPIB, RTN1, SGPP2, NAV2, KLHL5, OTX1, CEND1, UTP25, RELB, HDAC9, PMEL, LRRC56

Set: PMC6398263-13148 2019 619 MOESM3 ESM.xlsx-Up-regulated-SYMBOL
Study: PMC6398263
